Organism: Homo sapiens
Source: Probes & Drugs

Targets (6):
- AMPC: biochemical pActivity 6.65
- KMT2A (lysine methyltransferase 2A): biochemical pActivity 5.0
- MAPK1 (mitogen-activated protein kinase 1): biochemical pActivity 4.95
- MAPT (microtubule associated protein tau): biochemical pActivity 4.85
- MEN1 (menin 1): biochemical pActivity 5.0
- RORC (RAR related orphan receptor C): biochemical pActivity 4.5

Compound: PD228738
